# Congenital deafness

Organism: Homo sapiens
Source: DisGeNET, all sources
Class: Congenital Abnormality

Score 0.1 to 0.3 (2):
- GJB2 (gap junction protein beta 2)
- SLC26A4 (solute carrier family 26 member 4)

Score below 0.1, mostly text-mined (70):
KCNQ1, GJB6, KCNE1, MYO7A, POU3F4, USH2A, TMPRSS3, MYO15A, CDH23, TMC1, ATP2B2, CACNA1D, FGF3, KCNQ3, PTGDS, TECTA, KCNQ4, SMPX, LHFPL5, SLC17A8, CACNA1C, CDKN2A, CDKN2D, RCC1, CLCNKB,
CNC2, COL9A3, CSTB, DFNB17, EDNRB, ESRRG, EYA1, F9, GAS1, GATA2, HINT1, STT3A, KCNQ2, KIF5A, KIT, MBL2, MYO6, NT5E, PAX3, POU4F3, PRKAR1A, REG1A, REST, SLC8A1, USH1E,
BSND, OTOF, ATG5, KCNE2, USH1C, LHFPL6, GIPC1, CLDN14, MRPS7, IL23A, ANKRD7, ADGRV1, DBA2, SLC26A7, LOXHD1, MARVELD2, ILDR1, PTPRQ, CEACAM16, H3P13

UMLS: C0339789
